Organism: Danio rerio
Source: Gene Ontology annotations
Aspect: biological process
Evidence codes: IBA biological aspect of ancestor; IEA electronic annotation

Genes annotated directly (1):
- suox (sulfite oxidase): involved in, IBA; IEA

Genes annotated directly: involved in, IEA (7):
- cdo1 (cysteine dioxygenase, type I)
- ggt1a (gamma-glutamyltransferase 1a)
- si:ch73-236c18.3 (si:ch73-236c18.3)
- ggt1b (gamma-glutamyltransferase 1b)
- si:dkey-222h21.12 (si:dkey-222h21.12)
- ggt1l2.1 (gamma-glutamyltransferase 1 like 2.1)
- ggt1l2.2 (gamma-glutamyltransferase 1 like 2.2)

Genes annotated directly: involved in, IBA (6):
- chst1 (carbohydrate sulfotransferase 1)
- chst2a (carbohydrate sulfotransferase 2a)
- chst2b (carbohydrate sulfotransferase 2b)
- chst3a (carbohydrate sulfotransferase 3a)
- chst7 (carbohydrate sulfotransferase 7)
- si:ch73-62b13.1 (si:ch73-62b13.1)

Further genes annotated to more specific terms (88):
- acaca (acetyl-CoA carboxylase alpha)
- acacb (acetyl-CoA carboxylase beta)
- aclya (ATP citrate lyase a)
- aclyb (ATP citrate lyase b)
- acot11a (acyl-CoA thioesterase 11a)
- acot11b (acyl-CoA thioesterase 11b)
- acot16 (acyl-CoA thioesterase 16)
- acot17 (acyl-CoA thioesterase 17)
- acot18 (acyl-CoA thioesterase 18)
- acot20 (acyl-CoA thioesterase 20)
- acot21 (acyl-CoA thioesterase 21)
- acot22 (acyl-CoA thioesterase 22)
- acot23 (acyl-CoA thioesterase 23)
- acot7 (acyl-CoA thioesterase 7)
- acot9.1 (acyl-CoA thioesterase 9, tandem duplicate 1)
- acsl3a (acyl-CoA synthetase long chain family member 3a)
- acsl5 (acyl-CoA synthetase long chain family member 5)
- acss1 (acyl-CoA synthetase short chain family member 1)
- acss2 (acyl-CoA synthetase short chain family member 2)
- acss2l (acyl-CoA synthetase short chain family member 2 like)
- adi1 (acireductone dioxygenase 1)
- ahcy (adenosylhomocysteinase)
- apip (APAF1 interacting protein)
- cbsb (cystathionine beta-synthase b)
- chac1 (ChaC glutathione specific gamma-glutamylcyclotransferase 1)
- chac2 (ChaC glutathione specific gamma-glutamylcyclotransferase 2)
- csad (cysteine sulfinic acid decarboxylase)
- cth (cystathionase (cystathionine gamma-lyase))
- cthl (cystathionase (cystathionine gamma-lyase), like)
- dcakd (dephospho-CoA kinase domain containing)
- dot1l (DOT1 like histone lysine methyltransferase)
- elovl1b (ELOVL fatty acid elongase 1b)
- elovl6 (ELOVL fatty acid elongase 6)
- elovl7a (ELOVL fatty acid elongase 7a)
- enoph1 (enolase-phosphatase 1)
- fitm2 (fat storage inducing transmembrane protein 2)
- ggt5a (gamma-glutamyltransferase 5a)
- ggt5b (gamma-glutamyltransferase 5b)
- ggt7 (gamma-glutamyltransferase 7)
- gpx1a (glutathione peroxidase 1a)
- gpx1b (glutathione peroxidase 1b)
- gsr (glutathione-disulfide reductase)
- gstm.3 (glutathione S-transferase mu tandem duplicate 3)
- gsto2 (glutathione S-transferase omega 2)
- gstt1a (glutathione S-transferase theta 1a)
- hagh (hydroxyacylglutathione hydrolase)
- hmgcra (3-hydroxy-3-methylglutaryl-CoA reductase a)
- hmgcrb (3-hydroxy-3-methylglutaryl-CoA reductase b)
- hmgcs1 (3-hydroxy-3-methylglutaryl-CoA synthase 1 (soluble))
- kmt5ab (lysine methyltransferase 5Ab)
- lias (lipoic acid synthetase)
- mat2b (methionine adenosyltransferase 2 non-catalytic beta subunit methionine)
- mettl16 (methyltransferase 16, N6-methyladenosine)
- mical1 (microtubule associated monooxygenase, calponin and LIM domain containing 1)
- mri1 (methylthioribose-1-phosphate isomerase 1)
- mtap (methylthioadenosine phosphorylase)
- mthfr (methylenetetrahydrofolate reductase (NAD(P)H))
- mtrr (5-methyltetrahydrofolate-homocysteine methyltransferase reductase)
- mvda (mevalonate (diphospho) decarboxylase a)
- ndst1b (N-deacetylase/N-sulfotransferase (heparan glucosaminyl) 1b)
- nudt7 (nudix (nucleoside diphosphate linked moiety X)-type motif 7)
- oplah (5-oxoprolinase, ATP-hydrolysing)
- pank1a (pantothenate kinase 1a)
- pank2 (pantothenate kinase 2)
- pank4 (pantothenate kinase 4 (inactive))
- papss2b (3'-phosphoadenosine 5'-phosphosulfate synthase 2b)
- pdha1a (pyruvate dehydrogenase E1 subunit alpha 1a)
- pdha1b (pyruvate dehydrogenase E1 subunit alpha 1b)
- pdhx (pyruvate dehydrogenase complex component X)
- pnmt (phenylethanolamine N-methyltransferase)
- ppcdc (phosphopantothenoylcysteine decarboxylase)
- pter (phosphotriesterase related)
- si:dkey-191c17.2 (si:dkey-191c17.2)
- si:dkey-97m3.1 (si:dkey-97m3.1)
- suclg2 (succinate-CoA ligase GDP-forming subunit beta)
- sult1st2 (sulfotransferase family 1, cytosolic sulfotransferase 2)
- sult1st3 (sulfotransferase family 1, cytosolic sulfotransferase 3)
- sult1st4 (sulfotransferase family 1, cytosolic sulfotransferase 4)
- sult1st7 (sulfotransferase family 1, cytosolic sulfotransferase 7)
- sult3st1 (sulfotransferase family 3, cytosolic sulfotransferase 1)
- sult3st2 (sulfotransferase family 3, cytosolic sulfotransferase 2)
- sult3st5 (sulfotransferase family 3, cytosolic sulfotransferase 5)
- sumf1 (sulfatase modifying factor 1)
- suv39h1b (SUV39H1 histone lysine methyltransferase b)
- thtpa (thiamine triphosphatase)
- trmt10a (tRNA methyltransferase 10A)
- trmt10c (tRNA methyltransferase 10C, mitochondrial RNase P subunit)
- zgc:64002 (zgc:64002)

GO term: sulfur compound metabolic process
The chemical reactions and pathways involving the nonmetallic element sulfur or compounds that contain sulfur, such as the amino acids methionine and cysteine or the tripeptide glutathione.
Identifier: GO:0006790
Synonyms: sulfur metabolism; sulphur metabolic process; sulphur metabolism
Parent terms: is a metabolic process
Child terms with annotated genes: sulfur amino acid metabolic process (12); sulfate assimilation (1); acyl-CoA metabolic process (31); glutathione metabolic process (19); lipoate metabolic process (1); coenzyme A metabolic process (8); sulfur oxidation (1); alkanesulfonate metabolic process (3); thiamine-containing compound metabolic process (2); sulfur compound biosynthetic process (30); sulfur compound catabolic process (15); S-adenosylmethionine metabolic process (15); sulfolipid metabolic process (1); 3'-phosphoadenosine 5'-phosphosulfate metabolic process (1); sulfation (8)
